negative regulation of Ras protein signal transduction
Mus musculus, Gene Ontology annotations

Any process that stops, prevents, or reduces the frequency, rate or extent of Ras protein signal transduction.

Identifier: GO:0046580
Synonyms: down regulation of Ras protein signal transduction; down-regulation of Ras protein signal transduction; downregulation of Ras protein signal transduction
Parent terms: is a regulation of Ras protein signal transduction; is a negative regulation of small GTPase mediated signal transduction
Regulates: negatively regulates Ras protein signal transduction
Aspect: biological process
Evidence codes: IBA biological aspect of ancestor; IDA direct assay; IEA electronic annotation; IGI genetic interaction; IMP mutant phenotype; ISO sequence orthology; ISS sequence or structural similarity

Genes annotated directly (24):
- Trim67 (tripartite motif-containing 67): acts upstream of or within, IMP PMID:22337885
- Ppp2cb (protein phosphatase 2 (formerly 2A), catalytic subunit, beta isoform): involved in, ISO; IEA
- Rabgef1 (RAB guanine nucleotide exchange factor (GEF) 1): acts upstream of or within, IMP (negatively regulates Ras protein signal transduction) PMID:15235600
- Mfn2 (mitofusin 2): involved in, IEA; ISO
- Rasal3 (RAS protein activator like 3): involved in, ISS; IEA; ISO
- Timp2 (tissue inhibitor of metalloproteinase 2): involved in, ISO
- Rapgef1 (Rap guanine nucleotide exchange factor (GEF) 1): acts upstream of or within, IMP (negatively regulates Ras protein signal transduction) PMID:16858399
- Tgfb2 (transforming growth factor, beta 2): involved in, IMP (occurs in atrioventricular canal) PMID:19161227
- Nup62 (nucleoporin 62): involved in, IMP PMID:11489947
- Dab2ip (disabled 2 interacting protein): involved in, ISO; IEA
- Syngap1 (synaptic Ras GTPase activating protein 1 homolog (rat)): involved in, IEA; ISS; ISO
- Fbp1 (fructose bisphosphatase 1): involved in, ISS; IEA; ISO
- Spry4 (sprouty RTK signaling antagonist 4): involved in, IBA
- Spry2 (sprouty RTK signaling antagonist 2): acts upstream of or within, IDA PMID:11585837 | involved in, IBA
- Mapkap1 (mitogen-activated protein kinase associated protein 1): involved in, IEA; ISO
- Wnt4 (WNT family member 4): involved in, IGI with UniProtKB:P01112 (part of Wnt signaling pathway) PMID:23027131
- Ephb2 (Eph receptor B2): involved in, IDA (part of neuron projection maintenance; part of ephrin receptor signaling pathway) PMID:11585923
- Stambp (STAM binding protein): involved in, IBA; IEA; ISO
- Tnk1 (tyrosine kinase, non-receptor, 1): involved in, IMP PMID:12789265
- Spry3 (sprouty RTK signaling antagonist 3): involved in, IBA
- Lztr1 (leucine-zipper-like transcriptional regulator, 1): involved in, IMP PMID:30442762; IBA; IEA; ISO
- Dgkz (diacylglycerol kinase zeta): acts upstream of or within, IMP (negatively regulates Ras protein signal transduction) PMID:15894621
- Spry1 (sprouty RTK signaling antagonist 1): acts upstream of or within, IDA PMID:11585837 | involved in, IBA
- Nf1 (neurofibromin 1): acts upstream of or within, IMP (negatively regulates Ras protein signal transduction) PMID:11246230; IGI with Kras (negatively regulates Ras protein signal transduction) PMID:15665300; IMP (negatively regulates Ras protein signal transduction) PMID:15665300; IMP (negatively regulates Ras protein signal transduction) PMID:15944386; 3 more

Genes annotated directly: involved in, IEA (4):
Rasa2, Rasa3, Rasa4, Rasal1
